Organism: Mus musculus
Source: Gene Ontology annotations
Aspect: cellular component
Evidence codes: IEA electronic annotation; TAS traceable author statement

Genes annotated directly (1):
- Col18a1: part of, TAS PMID:21421911; IEA

GO term: collagen type XVIII trimer
A collagen homotrimer of alpha1(XVIII) chains.
Identifier: GO:0030938
Parent terms: is a multiplexin collagen trimer
